Organism: Homo sapiens
Source: ChEA3 tissue library, muscle
Content: genes co-expressed with the factor in samples of this tissue

Co-expressed genes (300):
CRISPLD2, VMP1, MCL1, FCF1P5, AK3P5, KLF6, NABP1, NAMPT, PLSCR2, RP11-470B22.1, SLED1, ETS2, SOCS3, CTD-2036J7.1, RP5-916O11.3, GPR84, SBNO2, IL4R, MXD1, ADAMTS4, PHLDB2, HDC, RP11-274J7.3, IRAK3, RP11-925D8.3,
MTND5P32, MTCYBP23, FPR1, AQP9, RBMS1P1, RP11-2H8.4, AC016549.1, MTCO2P5, CEACAM3, RP11-486B10.4, PTTG1P1, PROK2, CCNG1P1, FDPSP3, MTND3P12, MTCO3P23, EIF4EP1, CLEC5A, MAP3K8, LCP2, RP11-117N2.2, CDK17, RP1-179N16.3, CHD1, SLAMF1,
EOGT, RP11-712L6.8, ADAM8, ELL2, NOD2, LPP, CLEC4D, BRD7P4, MCTP2, TNFSF8, ADGRE1, NLRP3, RGS2, SLFNL1, ERRFI1, RP11-792A8.3, FPR2, CYTIP, IL1RN, IRF1, TNFAIP3, RNF149, RP11-420A21.1, LRRTM2, ADAMTS9,
ACOD1, PP2D1, LILRB3, SDCBPP1, THBS1, MAT2A, GLIS3, CTC-527H23.1, AC079753.4, SMG1P3, GCNT7, NFKB1, RP1-261D10.1, SPATA13, AC008984.7, TLR1, SPATA20P1, USP12, GK, SUMO2P8, GPR141, PLEK, LIPN, PFKFB3, SAMSN1,
RPS20P31, MTND4LP12, CTC-312O10.2, SIGLEC5, MTCO3P5, RP1-168P16.3, RP11-3K24.3, BCL2A1, MTND4P22, DUSP1, NFIL3, RP11-157L3.11, ADGRG3, MTND5P24, NUFIP2, GTSF1, ABL2, VNN1, IFNK, TNC, ABC7-481722F1.1, RUNX1, ITGAX, PIM1, MGAM,
SPIDR, BLZF2P, RP11-354B3.1, ZEB2, PIK3R5, ALOX5, MTND6P15, C5AR1, RP11-473O4.1, MCTP1, NFKBIZ, TLR2, RP11-631M6.3, RP11-114M5.1, APOLD1, SMCHD1, BEST1, AC005477.1, RAD17P2, JAK3, QRFP, TRAF3IP2, ARL5AP2, SUSD6, MARK2P8,
TATDN1P1, SMG1, MTND6P11, FGR, RUBCNL, DIP2C-AS1, APOBEC3A, DENND4A, URB1, GPR132, ETV6, OR7E162P, AC092881.1, HCK, IL18RAP, VNN2, AC096921.2, MMP19, BIRC3, SLC11A1, PIK3AP1, TRIO, CSF3R, BACH1, SLA,
TACC1, NCKAP1L, CD300E, S1PR3, TGIF1, CR1, C5orf58, FOXO3, DENND3, RUFY3, SHOC1, RP11-668G10.2, INSYN2A, RP11-3K24.2, AL596220.1, RPS20P15, ISG20, FAM157A, AMZ2P2, MCEMP1, PI15, RP11-589M4.4, RP11-225N10.3, CD53, PGS1,
RP3-415N12.1, CDH19, TPRKBP2, CD44, ZSWIM6, PTPRE, CBLB, RFX2, MTND3P9, ARID5B, PTPRC, DDX60L, STAT3, RNF175, AGFG1, ESYT2, SORL1, LILRB2, ZNF655, TTPAL, CTD-3093B17.2, FCAR, CASP4, NR4A2, TREM1,
RP11-182I10.2, RPS16P5, RPL21P23, TNFRSF1B, GPCPD1, CEBPD, OSM, RPGR, RP11-351O1.4, PPP1R15B, RP11-753B7.2, SELL, STARD13, RGS1, ZNF354B, RP11-122C5.2, UGCG, MPZL2, NEBL, CEMIP2, RASA1, TNFSF14, HK3, RHOB, RASA2,
RPS12P24, DDX3X, CHST15, IL18R1, MYO1G, DOCK5, TTC21A, KIF13B, AC124914.3, IL33R, DMXL2, LIMK2, ZNF331, GGCX, SLC24A1, IL1R1, ETF1P2, SNTB2, REV3L, TMEM165, PARP8, NCF2, ABHD2, UGT1A7, RP1-229K20.9,
RP11-74D7.1, IL1R2, RP1-136J15.1, ZDHHC4P1, SMG1P1, PEBP1P3, CCL4, MAFF, MTCYBP11, RP11-170L3.4, CFLAR, TREML4, MAN2A1, WDFY3, DOK3, ZBTB21, NFAT5, PRICKLE2, RP11-47G11.2, RP11-462B18.1, AFF4, MLKL, ANKLE2, INTS6, SYTL4

Transcription factor: FOSL2 (FOS like 2, AP-1 transcription factor subunit)
